# GO0008656 cysteine type endopeptidase activator activity involved in apoptotic process

Organism: Homo sapiens
Source: miEAA, miRWalk GO mature

microRNAs (35):
hsa-let-7e-5p, hsa-miR-10a-5p, hsa-miR-124-3p, hsa-miR-125b-5p, hsa-miR-1260b, hsa-miR-1301-3p, hsa-miR-148a-3p, hsa-miR-155-5p, hsa-miR-15a-5p, hsa-miR-16-5p, hsa-miR-181a-5p, hsa-miR-190a-5p, hsa-miR-192-5p, hsa-miR-196a-5p, hsa-miR-21-5p, hsa-miR-210-3p, hsa-miR-215-5p, hsa-miR-218-5p, hsa-miR-221-3p, hsa-miR-222-3p, hsa-miR-24-3p, hsa-miR-296-5p, hsa-miR-330-3p, hsa-miR-330-5p, hsa-miR-335-5p,
hsa-miR-340-5p, hsa-miR-346, hsa-miR-34a-5p, hsa-miR-375-3p, hsa-miR-484, hsa-miR-598-3p, hsa-miR-769-3p, hsa-miR-877-3p, hsa-miR-92a-3p, hsa-miR-98-5p
